muscle cell of transverse-ptilinal muscle 18b
Drosophila melanogaster, FlyBase phenotype annotations (phenotypic class, or the anatomical structure affected)

Any muscle cell (FBbt:00005074) that is part of some transverse-ptilinal muscle 18b (FBbt:00058809).

Identifier: FBbt:00003285
Synonyms: transverse-ptilinal muscle cell
Parent terms: is a somatic muscle cell of adult ptilinal muscle; is a temporary eclosion muscle cell; part of transverse-ptilinal muscle 18b

Genes whose perturbation gives this phenotype (2):
- mcd1 (muscle cell death 1): mcd1<P57> (maternal effect) PMID:1634997; mcd1<P390> (maternal effect) PMID:1634997
- mcd2 (muscle cell death 2): mcd2<P561> (maternal effect) PMID:1634997; mcd2<P657> (maternal effect) PMID:1634997
